retinitis pigmentosa 10
Xenopus laevis, Alliance of Genome Resources disease annotations

A retinitis pigmentosa that has material basis in mutation in the IMPDH1 gene on chromosome 7q32.

Identifier: DOID:0110388
Synonyms: RP10
Parent terms: is a autosomal dominant disease; is a retinitis pigmentosa
Evidence codes: IEA electronic annotation

Associated genes (2):
- impdh1.L (inosine monophosphate dehydrogenase 1 L homeolog): implicated via orthology, IEA based on IMPDH1 (Hsa)
- impdh1.S (inosine monophosphate dehydrogenase 1 S homeolog): implicated via orthology, IEA based on IMPDH1 (Hsa)
